# trpm2

Organism: Homo sapiens
Source: Harmonizome dataset GeneRIF Biological Term Annotations
Set type: biological term
Association: gene-biological term associations from literature-supported statements describing functions of genes
Measurement: association by literature curation

transient receptor potential cation channel, subfamily M, member 2. The protein encoded by this gene is a calcium-permeable cation channel that is regulated by free intracellular ADP-ribose. The encoded protein is activated by oxidative stress and confers susceptibility to cell death. Several alternatively spliced transcript variants of this gene have been described, but their full-length nature is not known. [provided by RefSeq, Jul 2008] (NCBI Entrez Gene Database, 7226)

Genes (15):
- IL6 (interleukin 6)
- TRPM1 (transient receptor potential cation channel subfamily M member 1)
- TJP1 (tight junction protein 1)
- TRPM2 (transient receptor potential cation channel subfamily M member 2)
- CXCL8 (C-X-C motif chemokine ligand 8)
- IL10 (interleukin 10)
- TRPM8 (transient receptor potential cation channel subfamily M member 8)
- PARP1 (poly(ADP-ribose) polymerase 1)
- EFHC1 (EF-hand domain containing 1)
- TNF (tumor necrosis factor)
- TRPM7 (transient receptor potential cation channel subfamily M member 7)
- PLA2G6 (phospholipase A2 group VI)
- SIRT2 (sirtuin 2)
- TRPV1 (transient receptor potential cation channel subfamily V member 1)
- CD38 (CD38 molecule)
